Organism: Escherichia coli K-12
Source: Gene Ontology annotations
Aspect: molecular function
Evidence codes: IDA direct assay; IEA electronic annotation

Genes annotated directly (1):
- ycjT: enables, IDA PMID:29684280; IEA

GO term: kojibiose phosphorylase activity
Catalysis of the reaction: kojibiose + phosphate = beta-D-glucose 1-phosphate + D-glucose.
Identifier: GO:0033831
Parent terms: is a glucosyltransferase activity
